Organism: Mus musculus (genes given as human orthologs)
Source: Harmonizome dataset MPO Gene-Phenotype Associations
Set type: phenotype
Association: gene-phenotype associations from phenotyping studies of knockout mice
Measurement: association by various assays depending on phenotype

Genes (10):
PPARG YWHAE ZFPM2 EP300 GATA4 ATP2A2 MAPK11 VEGFA FOXP1 NPRL3

Gene set: thin ventricle myocardium compact layer
reduced thickness of the ventricular portion of the outer, dense layer of the myocardium (Mammalian Phenotype Ontology, MP_0010556)
Link: http://www.informatics.jax.org/searches/Phat.cgi?id=MP:0010556
